GeneRIF Biological Term Annotations
Organism: Homo sapiens
Source: Harmonizome
Statements describing functions of genes distilled from biomedical publications

adap1: ADAP1, NRDC
  ArfGAP with dual PH domains 1.  (NCBI Entrez Gene Database, 11033)
lnbeta3: LAMB3, LAMC2, MMP7
d2like: DRD2, DRD3, DRD4, EGF, GSK3B
udpg: CYP3A4, UGT2B7
lightdark: ARR3, HCRT
pcb77: CAV1, NOS3
ridalpha: EGFR, FAS, OSBPL1A, RAB7A
moebius: CDX2, FGF9, GSX1, TUBB3
boyd: IGF1, IGF2, IGFBP2, IGFBP3, INS
postlung: CXCR2, IL17A
hypk: HSF1, HTT, HYPK, NAA10, NAA15
  huntingtin interacting protein K.  (NCBI Entrez Gene Database, 25764)
pcld: PRKCSH, SEC63
feeling: FTO, GHRL, GNB3
ifixalpha: PYHIN1, SERPINB5
uvrexposed: CASP3, CASP7, CASP9
dimerforming: MAF, NFE2L2
lsign: AOC3, CD209, CLEC4M, MAPK1, MAPK3, STAB1
ucbmscs: ENG, IGF2
hclock: CLOCK, MTHFR, PER3
dorminant: GIGYF2, HTRA2, LRRK2, SNCA, UCHL1
spry2dependent: CBL, HRAS, SH3KBP1, SPRY2
core3: B3GNT6, ITGA2, ITGB1
nbd2: ABCC2, ABCC8, CFTR
lytically: ATRX, VEGFA
cfrd: CDKAL1, IGF2BP2, TCF7L2
deimination: CAPN1, FLG2, PADI2, PADI4
  The hydrolysis of peptidyl-arginine to form peptidyl-citrulline. (Gene Ontology, GO_0018101)
prognosticate: MKI67, PRKDC
osteoinductive: BMP2, BMP4, PDLIM7
absense: F7, GSTT1
teck: CCL25, CCR9
